# COLO320_LARGE_INTESTINE

Organism: Homo sapiens
Source: Harmonizome dataset CCLE Cell Line Proteomics
Set type: cell line
Association: gene-cell line associations by differential expression of genes across cell lines
Measurement: protein expression by mass spectrometry

Colon Adenocarcinoma cell line (Cancer Cell Line Encyclopedia)

Genes (316):
ZHX1, XTBD1, AKR1C1, ZNF652, ITGA3, SGO1, WASF2, TNFAIP2, TGM3, C7orf25, STARD3, CFI, VANGL1, SPHK2, PRTFDC1, MMP15, FAM174A, MRPL23, SACK1D, MINDY2, PEX1, DUSP3, COL1A1, RDH11, ARL5B,
MAGEA10, IGFBP7, B2M, COLGALT2, UBA5, FDFT1, ABRAXAS1, TNFRSF21, FIGNL1, STEAP2, MEF2A, TP53INP2, MCAM, ACOT11, TOR1AIP2, TTC21B, VPS4B, HLA-F, C3orf38, ORC1, EMC10, RBM27, TCAF1, COL5A2, ZMYM4,
RBMXL1, BICDL2, EBF4, RAD51C, TFB1M, MACF1, SCN11A, MAP3K1, LY6D, RANBP17, CYTH3, ALDH1B1, PAPSS1, SIAH2, PAX6, RNF167, PHLDB1, ZFAND1, PURA, ACACA, DDX6, FAM120A, PSMD8, IER3IP1, RPP30,
ACTB, POLR1E, IK, OAS2, UBOX5, RECQL4, HNRNPU, TEAD4, AGRN, NDRG3, ORC3, CYTH2, UBQLN2, EHMT2, LTBR, EPB41L1, KHSRP, COL5A1, MED4, TNS3, NEMP1, LMAN2, COG5, S100A11, TYR,
NUDT16L1, SACK1G, NAPRT, DNAJC25, MORF4L1, MOSPD1, SRCAP, RHOD, SLC5A3, NTHL1, BPTF, DTX3, MICAL2, SQLE, RPL36AL, NEK7, PROS1, SHCBP1, BAZ1B, LIMCH1, NOC3L, FYTTD1, SDCBP2, SLC39A6, MMP2,
SIPA1L3, SYK, DIP2C, USP54, DOCK1, C2orf76, GAS2L1, HMGA2, DST, SERPINB1, CHCHD1, WDFY1, TLCD3A, PLIN4, IRF5, CACNA2D1, ALKBH3, KMT2E, CS, NEDD4, SYNPO, LGALS8, TEAD2, SIN3A, CKAP2,
KIFBP, CABLES1, PARP10, ATIC, SRP54, APIP, ZGPAT, P2RX4, ZNF106, PRUNE2, RAB3B, NOP58, PRKAR1A, ATF3, ALG5, XRN2, ATXN1, KMT2D, SLC25A6, ANXA7, KPNA2, IQSEC2, MYH10, TRIM21, HPS4,
NAV2, CD59, MRPS10, BRAT1, NEIL2, CAMK2B, LPP, BCL9L, MAP2K2, TMEM120A, RBM17, GNPAT, ABI2, MRPS22, BTF3, CAMKMT, ZNHIT1, TMBIM1, NOP14, SEC13, ATP6V1E1, HSPA4L, TECR, SPTBN2, NSUN6,
RPP38, PNKD, TBC1D10A, PHF12, FAM162A, TPM1, TATDN1, RRP7A, STN1, SLC30A1, ANKRD17, ATP5F1B, OSBPL9, TMEM51, HIVEP1, PON3, YPEL5, API5, CDC45, UBL7, DIPK1A, TACO1, GTF2F2, HSPA8, PAK1IP1,
MTHFD1L, COX5B, FAAH, SMOC1, ANKRD46, TMEM63A, MAT2A, ACADSB, TMCC3, C1orf226, CAPG, USP28, PLEKHA2, RPS6KA6, TMT1B, PIAS2, MICAL1, TUBB2B, LARP4B, SUPT6H, HLA-C, EIF4G3, ACSF2, ELL2, NELFA,
DHCR24, SUDS3, C12orf57, DTWD1, SH3BGRL2, HERC4, TAP1, ACTN1, MYCBP, PEX26, ZFPL1, AMIGO2, ATXN10, HLA-B, DTX2, ZMIZ1, RPS15A, LEPROT, RCAN3, ANKZF1, TRIP10, MALSU1, ITGA1, RASA1, WDR35,
CDC40, CPSF2, ARFGEF1, TBP, FOXE1, TXLNG, DOCK6, PSG3, EPN1, UBXN2B, EIF4ENIF1, ANO1, SAC3D1, TNRC6B, PRR14, RC3H2, SLC7A5, ULBP1, SF3A3, RAB6C, GLRX5, HNRNPD, CUX1, MLEC, LAMP1,
YY1AP1, PCDHGC3, MSN, FAM221A, WDR54, KIAA0586, STK38, DPCD, PDHX, NR2F6, ASCC2, UFSP2, NCOA5, SGCE, ACTN4, DHX8

Link: https://depmap.org/portal/cell_line/COLO320_LARGE_INTESTINE
